GO term: muscle myosin complex
Species: Caenorhabditis elegans
Database: Gene Ontology annotations
Description: A filament of myosin found in a muscle cell of any type.
Identifier: GO:0005859
Parent terms: is a myosin II complex; part of contractile muscle fiber
Aspect: cellular component
Evidence codes: IBA biological aspect of ancestor; IDA direct assay; ISS sequence or structural similarity

Genes annotated directly (4):
- mlc-1 (Myosin regulatory light chain 1): part of, IDA PMID:9799259; ISS PMID:9799259
- mlc-3 (EF-hand domain-containing protein;Myosin, essential light chain): part of, IBA
- myo-2 (Myosin-2): part of, ISS
- unc-54 (Myosin-4): part of, IDA PMID:909083
